Organism: Mus musculus
Source: Enrichr library ENCODE TF ChIP-seq 2015 (part 2 of 2)
Set type: target genes near binding peaks of a transcription factor in ChIP experiments
Resource: http://genome.ucsc.edu/ENCODE/downloads.html

Genes, continued:
Med17, Med18, Med21, Med23, Med27, Med28, Med9, Mef2a, Mef2b, Mef2c, Megf9, Meig1, Memo1, Met, Mettl1, Mettl16, Mettl22, Mettl25, Mettl25b, Mettl5, Mettl6, Mfap1a, Mfap1b, Mfng, Mfsd1,
Mfsd11, Mfsd2a, Mgat4b, Mgll, Mib2, Mical1, Micall1, Mid1ip1, Mief1, Mief2, Mif, Miga2, Mindy1, Mindy4, Mink1, Mir133a-1, Mir135b, Mir138-2, Mir18, Mir1894, Mir1905, Mir191, Mir1934, Mir194-2, Mir1942,
Mir1945, Mir1964, Mir1968, Mir1a-1hg, Mir1a-2, Mir1b, Mir206, Mir207, Mir210, Mir22, Mir22hg, Mir3089, Mir3091, Mir3107, Mir3109, Mir3971, Mir486, Mir491, Mir503hg, Mir5100, Mir5122, Mir5131, Mir5132, Mir574, Mir688,
Mir7-2, Mir761, Mir762, Mirlet7i, Mitd1, Mix23, Mknk2, Mks1, Mllt11, Mlycd, Mmaa, Mmab, Mmadhc, Mmd, Mmp11, Mmp28, Mnd1, Mob1a, Mob1b, Mob2, Mob3b, Mob3c, Mob4, Mgat1, Mogs,
Mon2, Morc2a, Morf4l1, Morn1, Morn2, Morn5, Mpc2, Mpdu1, Mphosph10, Mphosph8, Mpped2, Mpzl1, Mrc2, Mrfap1, Mrgpre, Mrm3, Mrnip, Mrpl1, Mrpl12, Mrpl15, Mrpl20, Mrpl30, Mrpl39, Mrpl40, Mrpl41,
Mrpl42, Mrpl43, Mrpl45, Mrpl49, Mrpl52, Mrpl55, Mrpl57, Mrps16, Mrps18a, Mrps2, Mrps23, Mrps33, Mrps5, Mrps6, Mrps9, Mrs2, Mrto4, Ms4a10, Msh6, Msi2, Msmo1, Msrb3, Mt2, Mtcl2, Mterf4,
Mtf1, Mtf2, Mtif2, Mtmr1, Mtmr10, Mtmr2, Mtmr4, Mtmr6, Mtmr9, Mtres1, Mtss1, Mtss2, Mttp, Mturn, Mustn1, Mxd4, Mxi1, Mxra7, Myadm, Mybl2, Mybpc1, Mybpc2, Mybph, Mycbp2, Mydgf,
Myef2, Myh1, Myh3, Myh9, Myl12b, Myl6b, Myl9, Mylip, Mylpf, Mymk, Mymx, Myo10, Myo19, Myo1d, Myo5a, Myod1, Myom2, Myom3, Myoz2, Mypn, Myrf, Mysm1, Naa16, Naa60, Nabp1,
Naca, Nacc1, Nae1, Nanos1, Nap1l4, Napa, Napb, Nars1, Nars2, Natd1, Naxe, Nbea, Ncam1, Ncbp2as2, Ncbp3, Nceh1, Nck1, Nck2, Ncoa2, Ncoa7, Ncs1, Nde1, Drg1, Ndrg1, Ndufa10, Ndufa6,
Ndufa8, Ndufaf4, Ndufaf5, Ndufb10, Ndufc1, Ndufc2, Ndufs3, Ndufs5, Ndufs6, Ndufs7, Ndufv2, Neat1, Necab3, Nectin2, Nedd1, Nedd4, Nedd4l, Neil1, Nek4, Nek9, Nelfa, Nemp1, Nemp2, Nes, Neurl4,
Nexn, Nfat5, Nfe2, Nrf1, Nfil3, Nfkb1, Nfkbie, Nfx1, Nfyb, Nfyc, Ngly1, Nhlrc1, Nhlrc4, Niban3, Nid2, Ninj1, Nipal2, Nipsnap2, Nisch, Nit1, Nkain2, Nkiras1, Nkiras2, Nkx2-2os, Nkx3-1,
Nlk, Nme1, Nme4, Nme6, Nmnat1, Nmrk2, Nnt, Nob1, Noc4l, Nod2, Nol3, Myc, Nol6, Nol9, Nop2, Nop56, Nos2, Notch2, Npc1, Npcd, Nptn, Nr2c2, Nr3c2, Nr4a1, Nr6a1, Nrap,
Nrbp1, Nrdc, Nrm, Nrn1l, Nron, Nrp2, Nrtn, Nsf, Nsfl1c, Nsg2, Nsl1, Nsmce1, Nsmce2, Nsmce4a, Nsun3, Nt5c, Nt5c2, Nt5dc1, Nt5e, Ntan1, Nthl1, Nub1, Nubpl, Nudcd1, Nudt17,
Nudt18, Nudt19, Nudt8, Nup107, Nup188, Nup205, Nup210, Nup214, Nup50, Nup54, Nup58, Nup62, Nup85, Nupr1, Nus1, Lnpk, Nusap1, Nutf2, Nutf2-ps1, Nxpe3, Obi1, Obsl1, Ocln, Odad4, Odf2, Oga,
Ogdhl, Ogfod2, Ogn, Ola1, Olfml2a, Olfml2b, Opa1, Opa3, Oprd1, Optn, Or2w25, Orai1, Orc3, Orc4, Orc5, Ormdl1, Osbpl2, Osbpl5, Osbpl7, Osbpl8, Osgep, Osgin2, Osmr, Ost4, Ostf1,
Otos, Otud1, Otud6b, Otud7b, Otulin, Otulinl, Oxld1, Oxr1, Oxtr, P2rx5, P2ry2, P3h2, P4ha1, Pabpn1l, Pacrg, Pacsin2, Padi2, Padi4, Pafah1b1, Pafah1b2, Paip2, Pak2, Pak3, Pakap, Palld,
Palm, Palm3, Palmd, Pank2, Panx1, Paqr7, Pard6b, Parm1, Parp1, Parp4, Parvb, Pask, Patj, Patl1, Paxbp1, Paxip1, Pbrm1, Pbx4, Pbxip1, Pcbd2, Pcca, Pcdh1, Pced1b, Pcgf2, Pcgf3,
Pcid2, Pclo, Pcmtd1, Pcnx1, Pcnx4, Pcolce, Pcx, Pcyt2, Pdcd4, Pdcd5, Pdcd6ip, Pdcl3, Pde4dip, Pdgfb, Pdia3, Pdia4, Pdia5, Pdk1, Pdk3, Pdlim2, Pdlim3, Pdlim7, Pdp1, Pdpk1, Pdpn,
Pds5b, Pdss2, Pelp1, Per1, Per2, Pet117, Pex10, Pex12, Pex13, Pex2, Pex3, Pfdn2, Pfdn5, Pgam1, Pgam2, Pgap1, Pgghg, Pgls, Pgm2, Pgm2l1, Pgm5, Pgpep1, Pgpep1l, Pgrmc2, Pgs1,
Phactr4, Phaf1, Phf1, Phf12, Phf13, Phf19, Phf7, Phldb2, Phyhd1, Pias2, Pias4, Piezo1, Pigc, Pigl, Pigm, Pigo, Pigq, Pih1d2, Pik3ap1, Pik3c2a, Pik3r1, Pik3r2, Pim3, Pinlyp, Pinx1,
Pip4k2a, Pip4k2c, Pip4p1, Pisd, Pithd1, Pitpnb, Pitrm1, Pitx2, Pja2, Pkd2l2, Pkdrej, Pkia, Pkib, Pkig, Pkm, Pkn1, Pkn2, Pkp1, Pkp2, Pla2g15, Pla2g2e, Pla2g6, Pla2r1, Plaat5, Plagl1,
Plagl2, Plcb1, Plcb3, Plcg1, Plcxd2, Pld1, Pld2, Plek2, Plekha1, Plekha7, Plekha8, Plekhb1, Plekhb2, Plekhf1, Plekhf2, Plekhh3, Plekhm1, Plekhm2, Plekhm3, Plgrkt, Plin2, Plin4, Plk2, Plod2, Plpp2,
Plpp7, Pls3, Plxdc1, Plxna1, Plxna2, Pmepa1, Pmpca, Pms1, Pnma8b, Pnn, Pnpla8, Pnpt1, Pnrc2, Pofut1, Pofut2, Pogk, Pola2, Pold1, Pold2, Pold3, Poli, Polr1d, Polr1h, Polr1has, Polr2c,
Polr2e, Polr2f, Polr2j, Polr3b, Polr3k, Polrmt, Pomgnt2, Pomt1, Pon2, Popdc1, Popdc2, Popdc3, Pou4f1, Ppa1, Ppan, Ppard, Ppat, Ppfia4, Ppfibp1, Pphln1, Ppib, Ppic, Ppif, Ppil3, Ppil4,
Ppm1e, Ppm1f, Ppm1l, Ppme1, Ppp1cb, Ppp1r10, Ppp1r13b, Ppp1r14b, Ppp1r14c, Ppp1r16a, Ppp1r37, Ppp1r9b, Ppp2ca, Ppp2cb, Ppp2r1a, Ppp2r2a, Ppp2r3c, Ppp2r5a, Ppp2r5b, Ppp3ca, Ppp3cc, Ppp3r1, Ppp3r2, Ppp4c, Ppp4r3a,
Ppp4r3b, Ppp6r1, Ppp6r2, Pptc7, Pradc1, Prag1, Prdm1, Prdm2, Prdm5, Prdx3, Prdx5, Prep, Prickle1, Prim2, Prkab1, Prkab2, Prkaca, Prkacb, Prkag3, Prkar1a, Prkce, Prkn, Prmt1, Prorp, Proser1,
Prpf3, Prpf6, Prpsap1, Prr23a1, Prrc2b, Prss23, Prss33, Prss36, Prtg, Prune1, Prxl2a, Prxl2c, Psat1, Psip1, Psma1, Psmb1, Psmd12, Psmd2, Psmd4, Psmd5, Psmd6, Psme3, Psmg1, Psmg2, Psmg3,
Psph, Pspn, Pstpip1, Ptbp1, Ptcd2, Ptch1, Ptdss2, Pten, Ptges3l, Ptgfrn, Ptgir, Ptgis, Ptgr2, Ptgs1, Pthlh, Ptk2, Ptpa, Ptpn11, Ptpn13, Ptpn23, Ptpn9, Ptprk, Ptprs, Ptpru, Ptprv,
Pts, Puf60, Pum1, Pum2, Pum3, Pura, Purb, Pus7, Pvalb, Pvr, Pvt1, Pxdc1, Pxdn, Pxk, Pmp22, Pxmp4, Pxn, Pycr1, Pycr2, Pygm, Qrfprl, Qtgal, R3hdm4, RAB1, Rab10,
Rab10os, Rab11a, Rab11fip1, Rab11fip3, Rab18, Rab21, Rab22a, Rab30, Rab31, Rab32, Rab3c, Rab3gap2, Rab3il1, Rab3ip, Rab43, Rab44, Rab9b, Rabgap1, Rabggta, Rabggtb, Rabl2, Racgap1, Rad1, Rad23a, Rad51ap1,
Rad51c, Rad54b, Rad54l2, Rae1, Rai14, Ralgapa2, Ralgps1, Ramp2, Ranbp1, Ranbp2, Ranbp3, Ranbp6, Rap1b, Rap1gap, Rap1gap2, Rapgef1, Raph1, Rapsn, Rars2, Rasal2, Rasgrf2, Rassf3, Rassf7, Rbbp7, Rbl1,
Rbm17, Rbm24, Rbm25, Rbm3os, Rbm45, Rbm4b, Rbm7, Rbms1, Rbmxl1, Rbpj, Rbsn, Rc3h1, Rcan1, Rcan3, Rcbtb1, Rcc2, Rce1, Rchy1, Rdh10, Recql4, Rela, Rell2, Rem1, Reno1, Repin1,
Reps1, Resf1, Retreg1, Retreg3, Rev1, Rex1bd, Rexo4, Rfc4, Rflnb, Rfx1, Rfx7, Rgmb, Rgs14, Rgs19, Rgs2, Rgs22, Rhbdd3, Rhbdf1, Rhbdf2, Rhbdl1, Rhobtb1, Rhoc, Rhod, Rhof, Rhoq,
Rhpn1, Ric1, Ric3, Rilpl2, Rimbp3, Rin1, Rin3, Ring1, Riok3, Ripor2, Rit1, Rita1, Rmc1, Rmnd1, Rmnd5a, Rmp24, Rnaseh1, Rnaseh2b, Rnasek, Rnf103, Rnf11, Rnf111, Rnf113a2, Rnf115, Rnf121,
Rnf123, Rnf126, Rnf13, Zfp36, Rnf145, Rnf166, Rnf17, Rnf185, Rnf19b, Rnf216, Rnf227, Rnf44, Rnf6, Rnf8, Rnft2, Rnps1, Rnu11, Rock2, Ropn1l, Rpa1, Rpe, Rpf2, Rpl10a, Rpl14, Rpl18,
Rpl22, Rpl22l1, Rpl27, Rpl35, Rpl36, Rpl41, Rplp0, Rplp2, Rpp38, Rprd2, Rprml, Rps19, Rps19bp1, Rps20, Rps3a1, Rps6ka1, Rps6ka3, Rps6kb1, Rps6kc1, Rptor, Rrad, Rraga, Rragc, Rrm2b, Rrn3,
Rrp1, Rrp15, Rrp36, Rsad1, Rsad2, Rsf1, Rtca, Rtkn, Rtn4, Rufy2, Rundc1, Rundc3a, Runx1, Runx1t1, Runx2, Rusc2, Rwdd1, Rxylt1, Ryr1, Ryr3, S1pr2, Sack1h, Sacm1l, Safb2, Samd10,
Samd4, Samtor, Sap30, Sar1a, Sar1b, Saraf, Sarnp, Sart3, Sbk1, Sbk2, Sc5d, Scaf11, Scaf4, Scaf8, Scai, Scamp2, Scamp5, Scap, Scfd1, Scg5, Scimp, Scly, Scn4a, Scn5a, Scnn1b,
Scpep1, Scrib, Scrn1, Scx, Scyl3, Sdc4, Sde2, Sdha, Sdhaf1, Sec11c, Sec13, Sec14l1, Sec14l2, Sec16b, Sec22b, Sec22c, Sec24d, Sec31a, Sec31b, Sec61a1, Sec61a2, Sec63, Secisbp2, Sel1l, Selenos,
Selenow, Sema3d, Sema4b, Sema4c, Sema4d, Sema6d, Senp3, Septin10, Septin11, Serac1, Serinc2, Serpina6, Serpinb1a, Sertad1, Sertm1, Aig1, Sf3a3, Sft2d2, Sfxn1, Sfxn3, Sfxn5, Sgcb, Sgcd, Sgcg, Sgip1,
Sgms1, Sgms1os1, Sgpp2, Sgsh, Sh3bgr, Sh3bgrl3, Sh3bp1, Sh3bp5, Sh3gl1, Sh3gl3, Sh3glb1, Sh3pxd2a, Sh3rf3, Shank3, Sharpin, Shd, Shisa2, Shisa4, Shprh, Siah1a, Siah2, Siglec15, Sil1, Simc1, Sipa1l1,
Sir2l1, Sirt1, Siva1, Ska3, Skic8, Skp1, Slbp, Slc13a2, Slc16a12, Slc17a5, Rfc1, Slc22a15, Slc22a23, Slc22a4, Slc23a2, Slc25a1, Slc25a11, Slc25a17, Slc25a18, Slc25a24, Slc25a26, Slc25a29, Slc25a32, Slc25a33, Slc25a34,
Slc25a39, Slc25a4, Slc25a40, Slc27a3, Slc27a4, Slc29a1, Slc2a4, Slc2a6, Slc30a9, Slc31a2, Slc35a4, Slc35b1, Slc35f5, Slc35g1, Slc37a2, Slc38a6, Slc39a14, Slc39a9, Slc44a1, Slc46a1, Slc46a3, Slc48a1, Slc4a2, Slc5a3, Slc66a3,
Slc68a1, Slc6a17, Slc72a1, Slc7a10, Slc7a4, Slc7a6, Slc9a1, Slc9a2, Slc9a7, Slc9a8, Slc9a9, Slf2, Slx4ip, Slx9, Smad3, Smad4, Smad5, Smad7, Smap2, Smarcb1, Smarcc1, Smarcd2, Smarcd3, Smg1, Smg5,
Smg6, Smim10l2a, Smim11, Smim13, Smim14, Smim15, Smim20, Smim22, Smim5, Smim7, Smim8, Smlr1, Smndc1, Smpd3, Smpx, Smu1, Smyd1, Smyd2, Smyd4, Snai1, Snai2, Snai3, Snap29, Snap47, Snapc3,
Snapin, Snhg10, Snhg11, Snhg15, Snhg17, Snhg3, Snhg6, Snn, Snora31, Snord55, Snord83b, Snrnp27, Snrpa, Snrpc, Snrpd1, Snx1, Snx11, Snx14, Snx15, Snx18, Snx21, Snx24, Snx25, Snx31, Snx32,
Snx4, Snx7, Snx8, Snx9, Socs1, Socs3, Socs6, Sod1, Sohlh2, Sorbs1, Sorcs2, Sort1, Sos1, Sox12, Spag9, Sparc, Spart, Spata13, Spata31e2, Spata32, Spata6l, Spcs1, Spdyaos, Spesp1, Spg11,
Spg21, Spg7, Spink4, Spock1, Spop, Spout1, Sppl2b, Sprtn, Spry1, Spryd4, Spsb1, Sptbn4, Sptlc1, Sptlc2, Spty2d1, Sqle, Add1, Srebf2, Srek1ip1, Srfbp1, Srgap3, Srl, Srp19, Srp68, Srp9,
Srpk1, Srpk3, Srrd, Srrm2, Srsf2, Srsf6, Srsf7, Ss18, Ss18l1, Ss18l2, Ssbp1, Ssbp2, Ssbp3, Ssh1, Ssh3, Ssna1, Ssx2ip, St13, St3gal1, St3gal2, St3gal3, St6gal1, St6galnac4, St7l, Stac3,
Stam, Stam2, Stard13, Stard5, Stard6, Stat1, Stat3, Stim1, Stim2, Stk10, Stk25, Stk32c, Stk38, Stk39, Stk40, Stoml1, Stoml2, Ston2, Stpg2, Stradb, Strn, Stx11, Stx18, Stx2, Stx4a,
Stx7, Stx8, Stxbp1, Stxbp5, Styx, Styxl2, Sugp2, Sulf1, Sult2b1, Sumf1, Sumo3, Sun1, Sun2, Sun3, Supt16, Supt4a, Supt5, Surf6, Susd3, Svbp, Syap1, Syde2, Sync, Syne3, Syngr1,
Syngr3, Synj1, Synpo2, Synpo2l, Synrg, Sypl1, Sypl2, Syt10, Syt17, Sytl1, Szrd1, Tab1, Tac4, Tacc1, Taco1, Tada3, Taf10, Taf12, Taf15, Taf1c, Taf3, Taf4, Taf5, Taf7l2, Taldo1,
Tamm41, Tanc1, Tanc2, Tango2, Taok1, Taok3, Tars1, Tas1r1, Tatdn1, Tatdn2, Tatdn3, Tax1bp1, Tbc1d1, Tbc1d10a, Tbc1d10b, Tbc1d13, Tbc1d19, Tbc1d22a, Tbc1d24, Tbc1d2b, Tbc1d32, Tbc1d7, Tbc1d9b, Tbcd, Tbcel,
Tbck, Tbk1, Tbl3, Tbp, Tbpl1, Tbrg4, Tcea1, Tcf12, Tcf7l1, Tcn2, Tcp1, Tcp11l1, Tcte2, Tctn3, Tdrd9, Tdrkh, Tef, Polk, Tent4b, Tent5b, Tent5c, Tes, Tesk1, Tet3, Tex261,
Tex30, Tfam, Tfb1m, Tfeb, Tfg, Tgfa, Tgfbi, Tgfbr2, Tgfbr3l, Tgfbrap1, Tgm2, Thap1, Thap4, Thap6, Them4, Thoc1, Thoc5, Thop1, Thra, Thsd7a, Thumpd1, Thumpd2, Thumpd3, Tial1, Tigar,
Tigd2, Timm22, Timm44, Tjap1, Tle2, Tle5, Tm2d3, Tm6sf1, Tm9sf3, Tma16, Tmbim4, Tmcc1, Tmcc2, Tmco1, Tmed3, Tmed4, Tmed7, Tmed9, Tmem106c, Tmem109, Tmem117, Tmem119, Tmem120b, Tmem121b, Tmem123,
Tmem126a, Tmem126b, Tmem127, Tmem129, Tmem131l, Tmem132b, Tmem147, Tmem14c, Tmem150a, Tmem151a, Tmem167b, Tmem168, Tmem170b, Tmem182, Tmem183a, Tmem185b, Tmem191, Tmem198, Tmem208, Tmem231, Tmem25, Tmem260, Tmem268, Tmem37, Tmem38a,
Tmem42, Tmem65, Tmem80, Tmem87b, Tmem9, Tmem9b, Tmf1, Tmub1, Tnc, Tnfaip1, Tnfrsf11a, Tnfrsf11b, Tnfrsf12a, Tnfrsf13c, Tnfrsf1a, Tnfsf15, Tnk2, Tnk2os, Tnks2, Tnnc1, Tnnc2, Tnni1, Tnni2, Tnnt1, Tnnt2,
Tnnt3, Tnpo1, Tnpo3, Tnrc6b, Tns2, Tob2, Tollip, Tomm20, Tomm22, Tonsl, Top1mt, Top3b, Tor1aip1, Tor1aip2, Tor3a, Tpcn1, Tpd52l1, Tpd52l2, Tph2, Tpi1, Tpk1, Tpm2, Tpm3, Tppp, Tppp3,
Tpst2, Tpt1, Tra2a, Trabd, Tradd, Traf5, Traf6, Trafd1, Trap1, Trappc2b, Trappc2l, Trappc3, Trdmt1, Triap1, Trib3, Trim26, Trim3, Trim36, Trim37, Trim44, Trim54, Trim55, Trim63, Trim72, Triqk,
Trmo, Trmt10a, Trmt10c, Trmt112, Trmt2a, Trmu, Trnau1ap, Trp53bp1, Trp53inp1, Trp53inp2, Trpm4, Trpm7, Trpv3, Tsc2, Tsen15, Tsfm, Tsga10, Tsix, Tsnax, Tspan15, Tspan18, Tspan2, Tspo, Tspyl2, Tspyl5,
Ttc1, Ttc13, Ttc14, Ttc21a, Ttc21b, Ttc28, Ttc4, Ttc9, Ttf1, Ttll5, Ttll7, Ttn, Ttpal, Tuba1a, Tuba1b, Tuba8, Tubb2a, Tubb2b, Tubb6, Tubd1, Tubgcp2, Tubgcp3, Tunar, Tusc2, Tusc3,
Twf1, Twsg1, Txlna, Txlnb, Txn1, Txn2, Txndc11, Txnl1, Txnl4a, Txnrd1, Txnrd2, Tyk2, Tyw5, U2surp, Uaca, Uap1l1, Uba2, Ubac1, Ubald1, Ubb, Ubc, Ube2b, Ube2c, Ube2d-ps, Ube2d1,
Ube2d3, Ube2f, Ube2g2, Ube2h, Ube2j1, Ube2j2, Ube2k, Ube2ql1, Ube2v1, Ube3c, Ube3d, Uba52, Ubiad1, Ubl3, Ubn1, Ubqln1, Ubqln2, Ubr4, Ubtd2, Ubxn1, Ubxn2b, Ubxn6, Ubxn8, Uchl4, Uchl5,
Uck1, Uckl1, Ucp2, Uevld, Ugcg, Uggt1, Ulk3, Ulk4, Unc119, Unc13a, Unc45b, Unc50, Unc5b, Uqcc2, Uqcrc2, Uqcrfs1, Urod, Uso1, Usp10, Usp13, Usp15, Usp18, Usp2, Usp20, Usp24,
Usp27x, Usp30, Usp36, Usp4, Usp42, Usp48, Usp8, Uspl1, Utp15, Vac14, Vamp4, Vamp5, Vapa, Vapb, Vars1, Vav3, Vcl, Vegfa, Vgll3, Vipr2, Vkorc1, Vldlr, Vma21, Vmp1, Vps13a,
Vps13b, Vps13c, Vps18, Vps26c, Vps33a, Vps37a, Vps37b, Vps37d, Vps4a, Vps51, Vps8, Vps9d1, Vta1, Vti1b, Vwa1, Vwa2, Vwa8, Vwc2, Vwc2l, Wac, Wapl, Wars1, Washc2, Washc5, Wbp1,
Wbp2, Wdfy2, Wdfy3, Wdhd1, Wdr1, Wdr12, Wdr18, Wdr25, Wdr26, Wdr27, Wdr33, Wdr36, Wdr43, Wdr45b, Wdr47, Wdr55, Wdr6, Wdr7, Wdr70, Wdr73, Wdr76, Wdr89, Wdr90, Wfdc1, Wfs1,
Wipi2, Wnt1, Wnt10a, Wnt4, Wnt7b, Wrn, Wwc2, Wwp1, Wwp2, Wwtr1, Xirp1, Xpc, Xpnpep1, Xpnpep3, Xpo6, Xpot, Xrcc1, Xrcc6, Xrn1, Yae1d1, Yaf2, Yap1, Yars2, Ybx3, Yeats4,
Yes1, Yif1b, Ykt6, Yme1l1, Ypel3, Ythdc1, Ythdc2, Ythdf1, Ythdf3, Ywhab, Ywhae, Ywhag, Ywhaq, Zbp1, Zbtb11, Zbtb11os1, Zbtb18, Zbtb21, Zbtb40, Zbtb42, Zbtb44, Zbtb49, Zbtb7c, Zbtb9, Zc3h10,
Zc3h12a, Zc3h14, Zc3h15, Zc3h3, Zc3h6, Zcchc4, Zcrb1, Zdhhc1, Zdhhc12, Zdhhc14, Zdhhc16, Zdhhc17, Zdhhc21, Zdhhc3, Zdhhc6, Zeb2os, Zer1, Zfand3, Zfas1, Zfp133-ps, Zfp148, Zfp169, Zfp180, Zfp219, Zfp24,
Zfp276, Zfp28, Zfp280d, Zfp292, Zfp3, Zfp319, Zfp322a, Zfp326, Zfp335, Zfp354b, Zfp358, Zfp36l2, Zfp385b, Zfp389, Zfp397, Zfp41, Zfp438, Zfp445, Zfp451, Zfp457, Zfp474, Zfp51, Zfp511, Zfp513, Zfp516,
Zfp518a, Zfp521, Zfp523, Zfp560, Zfp568, Zfp593os, Zfp605, Zfp607b, Zfp609, Zfp62, Zfp623, Zfp641, Zfp647, Zfp655, Zfp664, Zfp668, Zfp68, Zfp688, Zfp746, Zfp768, Zfp770, Zfp771, Zfp786, Zfp800, Zfp810,
Zfp82, Zfp862-ps, Zfp90, Zfp956, Zfp961, Zfp964, Zfpl1, Zfpm2, Zfr2, Zfyve16, Zkscan8, Zmat3, Zmym2, Zmynd10, Znrd2, Znrf2, Zpbp2, Zranb2, Zswim8, Zzef1

Gene set: MYOG myocyte mm9
